Organism: Candida parapsilosis CDC317
Source: Gene Ontology annotations
Aspect: cellular component
Evidence codes: IEA electronic annotation

Genes annotated directly (1):
- GLC7 (type 1 serine/threonine-protein phosphatase catalytic subunit): part of, IEA

GO term: DPS complex
A protein serine/threonine phosphatase complex that in S. pombe consists of the proteins Dis2, Ppn1, and Swd22.
Identifier: GO:1990567
Parent terms: is a protein serine/threonine phosphatase complex
